# Increased carrying angle

Organism: Homo sapiens
Source: Human Phenotype Ontology gene annotations

An abnormal increase in the carrying angle, which is the angle he long axis of the extended forearm as it lies lateral to the long axis of the arm.

Genes with this phenotype in their diseases (2):
- HEPHL1 (hephaestin like 1): pili torti-developmental delay-neurological abnormalities syndrome (OMIM:261990, 1/1)
- SHOX (SHOX homeobox): Langer mesomelic dysplasia (OMIM:249700, 1/1); Leri-Weill dyschondrosteosis (OMIM:127300)

Identifier: HP:0003102
Parent terms: is a Abnormal elbow physiology
